SVP (AT2G22540) (part 2 of 3)
Arabidopsis thaliana, AGRIS AtRegNet

DAP-seq targets, PMID 27203113, continued:
AT2G28320, AT1G30925, AT5G30520, DGAT3, TRM12, TTG2, AT5G08680, UBQ9, AT5G51160, AT5G24430, AT3G05905, LCR73, AT5G03890, AT4G08032, AT2G22760, AT3G58060, AT5G37910, AT1G21540, IBM1, XXT4, AT1G70020, UMAMIT13, UGT76E1, FOLK, AT4G00840,
AT2G06750, iqd2, AT2G07070, CRT3, AT1G77220, AT2G34340, AT1G67510, AT1G50120, AT1G56680, BIG, ARF20, AT5G64670, AT1G61590, AT4G19006, AT5G49470, AT5G29890, AT3G26805, AT5G28850, AT3G03880, AT4G29930, AT5G21005, AT4G16765, AT3G21030, AT5G28237, AT4G24600,
AT2G26940, PRHA, AT5G28535, AT5G42785, AT1G70500, AT2G37050, AT1G68330, AT2G13665, AT5G54620, LAC12, AT1G68600, AT2G35850, SAP, AT4G26550, DML3, AT1G62790, XTH28, TCP3, CPT, AT1G64830, AT3G31950, CYP71A19, CYP86A2, PAM1, LPA2,
AT5G16470, AT1G58070, AT5G41120, AT5G34860, AT5G09700, AT3G19890, CLS, AT1G36250, AT3G46616, CYP71B23, AT1G27210, AT3G11850, AT1G78995, AT3G42837, AT5G35965, AT1G62770, AT5G54130, TUBG1, SAUR9, AT4G39404, AT5G18320, AT5G05720, HCF106, AT1G52310, AT3G13910,
AT2G05510, AT3G17350, BGLU24, VTC4, AT4G04300, AT4G06692, EXPB6, AGL34, CESA6, NF-YC6, AT3G53390, TUA4, AT5G10970, AT2G10611, NSH3, AT1G43820, AT3G30778, AT5G47400, AT1G33890, AT3G22970, CIP7, SOG1, AT5G46560, AT2G06900, Cand3,
AT1G20800, AT1G56390, PFA-DSP2, FRS8, ASN1, AT3G61826, AT2G16860, ABCC10, DHNAT1, TRFL3, MIF2, AT5G16870, APL, STR18, AT3G05725, AT3G53850, AT3G25510, MYB60, AT2G02148, AT3G59052, AT3G10195, SCL13, TT12, AT3G61420, AT1G26250,
AT5G56452, AT1G06020, AT4G15080, AT1G76010, CRF4, AT3G05540, AT1G18760, AGK2, CHC1, HSFA7A, MEE29, cpHsc70-1, AT5G04670, AT1G54530, MIR447c, AT4G22120, AT5G23535, AT2G30990, AT5G15980, AT5G19970, AT5G08695, PPH, AT1G65550, HB18, AT1G62730,
AT5G38870, RLP55, AT5G41320, AT2G03040, AT5G28053, LCR16, WNK5, KCS2, AT5G04250, AT5G16567, AT1G53325, AT2G04290, ARFC1, FAB1A, ECT6, AT1G25320, AT5G16880, SOS5, AT2G05600, Phox4, AGL20, SUVR4, AT2G39210, ORTHL, AT3G06130,
AT1G53360, AT2G31480, AT5G34849, SUS2, BZS1, UGT72E1, AT3G47295, CKX1, AT3G03440, TRM26, AT5G53440, AT3G57620, AT4G09100, AT3G59350, HDA05, AT1G45229, AT3G42886, RALFL3, AT1G76910, GSK1, LCR66, AT3G43990, AT1G10020, AT2G25500, SYP131,
AT5G05030, AT1G53633, HEC1, AT1G35333, PAP17, AT3G16680, RALFL24, AT5G16800, AT5G10040, LAC8, AT5G07590, AT1G17490, AT4G06658, BCA5, ALY2, AT1G55365, AT5G33175, AT3G49350, GLR2.8, AT4G11800, AT4G01515, AT5G28870, PHO2, ATTPS6, AT3G16220,
MOS14, AT2G44120, AT5G12930, AT1G35960, NRPB11, AT3G15870, AT5G14080, AT1G79710, AT2G04036, UNE16, AT5G42830, GASA1, AIG2L, AT3G30750, AT1G66710, AT2G35120, ABO6, AT3G13277, DAZ2, GATA9, AT1G52270, AT3G21945, AT1G69252, AT2G28401, AT4G11910,
EXLB1, CRY1, CLE7, AT5G25330, CIB22, AT2G30530, AT1G10750, PDE331, AT1G62120, AT1G20280, AT4G33590, AT3G42550, EDA10, PGR3, AT5G25050, CYP78A5, AT5G14210, AT1G20180, AT4G23380, AT3G28590, AT3G13830, AT1G06050, JAR1, PSB27, AT4G39780,
AT2G31370, MAPKKK13, AT1G45015, AT1G47300, AT1G45244, MLO12, AT1G63190, BPM5, AT2G24513, AT3G11280, SHW1, AT3G60750, AT1G04778, WAVE5, NAP12, AT5G50090, AT3G05560, SOL1, MIR868, AT1G63950, SS1, SSL2, AT1G53640, AT2G04675, AT5G40130,
AT4G18900, AT5G52145, AT2G27950, INV-E, AT2G20250, AT1G60160, AT1G22882, VGDH1, AT3G42255, AT1G23450, OSH1, AT2G11830, AT5G04090, SGS3, GH9C3, CBF1, AT2G18370, VEL2, AT5G52690, AT5G44040, AT5G16030, AT3G18940, AT2G23834, AT1G65985, EMB3127,
AT3G23840, ECB2, ACS2, AT2G13469, AT2G13118, AT3G52360, AT1G08310, AT3G15380, PGSIP3, GRP-3, MKP1, AT5G40710, AT1G54430, AT1G62305, AT3G63210, AT4G20230, AT2G46690, ENGase85A, ABCG29, AT5G55750, ENODL12, AT5G54100, PMEPCRF, AT5G09960, MIR779,
AT4G17660, AT1G66310, ALE2, CSR1, ALDH6B2, PDE337, AT5G53486, AT2G34330, AT5G22590, HMT3, AT5G25475, HON5, AMY3, AT1G15415, PYR1, AT1G50659, AT1G29650, AT3G51670, AT5G04070, SOT7, AT1G46840, AT3G08820, AT4G12130, AT1G62045, WRR4,
AT2G28540, AT2G07160, AT3G60647, AT3G55890, RBCS1B, TLP8, AT3G32150, AT2G37110, AT5G37140, TBL34, AT1G11240, AATP1, AT5G23160, AT5G57700, AT3G22810, AT5G28520, AT4G16146, WAVH2, EIF3A, KNAT6, SIP1, AT1G64180, AT2G34350, AT2G20060, AT1G63750,
GPP1, AT4G40011, RALFL14, AT2G32030, AT3G44970, MYB77, AT1G50630, AT2G34670, ILA, AT4G09690, AT2G36220, AT2G24340, AT3G44780, AT5G33420, SAP18, AT4G17140, BCA3, DIR1, AtCDC48B, TGA9, AT3G03930, AT1G13940, AT3G20978, AT5G38700, AT1G24130,
AT2G19390, AT1G67340, FD1, AT3G50490, ASPGB1, FRS4, AT3G22250, AT1G05925, IDD11, bbx23, BGAL14, PDK, AT3G58630, AP3, LURP1, AT3G10116, sks16, AT1G67328, AT1G43310, AT5G44360, MRU1, AT3G55570, AT3G30847, AT4G05340, AT2G18980,
SDG25, AT5G25265, OHP2, VHA-A1, ELF8, GulLO6, AT3G43684, TTA1, AT4G35400, AT1G32700, AT1G62880, AT4G01210, DEAR2, NSP3, INO, AT3G51470, PAA2, AT4G23205, AT5G51580, BBX12, AT3G52500, AT1G57720, PTR5, AT4G27130, AT5G07490,
APA1, AT1G21528, AT4G12890, GDH2, AT5G07950, MPB2C, WRKY48, AT4G05585, GH9B15, ARF19, ATCHR12, AT1G68905, AT1G26240, AT1G38140, HK1, AT5G66420, HEMG2, AT2G02170, AT5G56890, AT4G17440, PAP3, AT2G12050, AT2G37540, AT2G18480, AT5G41620,
AT4G33720, VPS41, AT4G04170, AT2G01780, AT4G36860, AT1G75260, AT1G32420, ERDL6, RPS6, PXY, AT5G05570, AT4G16770, LCR47, SYP43, AT1G22460, TSK, AT4G28480, AT4G06636, AT3G47920, MAP70-5, AT4G31200, PA2, AT4G33230, MES11, GA3OX1,
AT2G19870, SWEETIE, FSD2, AT3G03350, AT3G61020, AT3G29610, scpl38, AT1G71140, PUP6, AT4G13575, AT4G27870, LCR48, HB6, AT4G33040, AT1G65870, WRKY2, AT5G13590, GATA11, AP19, AT4G17616, INT4, AT5G26345, PTAC18, AT2G10860, AT4G20190,
AT1G22810, AT5G53220, AT5G54460, AT3G56520, AT4G11300, LHCB5, AT3G61723, AT3G05810, AT2G36330, LPA19, AT1G14730, AT5G09880, SDE5, MOS1, AT1G09010, AT1G15280, CAM8, PRH75, BARD1, AT3G13190, HSFA6A, AT3G61700, BLH4, CYP707A3, CIB5,
HAB1, SIGC, AT3G32445, UGT72B3, MIR860, AT4G06750, CRK18, GORK, TIM17-2, HA1, AT5G35413, NRPB6B, AT3G30705, PUP14, AT1G44890, AT4G00560, AT3G22010, FIP1, AT5G49420, MTACP-1, AT1G51650, NAC046, MIR166a, AT1G76530, HSI2,
AT3G22555, AT3G22750, AT5G09755, SULTR1;1, AT4G03620, SRF3, GRP7, SERAT2;1, AT5G43185, ATCSLB05, AT2G18770, AT1G68526, AT5G58530, AT1G23250, AT4G22860, AT4G32785, PAO3, AT1G76550, AT1G50760, BES1, AT5G02450, AT2G16535, AT1G76270, AT3G44705, CLE40,
TAS1C, VDAC1, AT2G43180, AT5G29029, AT5G47090, AT5G47970, AT2G11780, RGA1, AT5G28495, BGAL2, AT2G47680, NEK3, PES2, AT1G08940, KCS1, AT4G23215, AT3G45093, AT2G41190, AT1G18850, NPSN13, SHH1, ATOZI1, AT1G18440, AT5G16520, TSO1,
AT5G17610, AT1G62310, NYE1, PAT1, AT5G49580, AT3G17850, AT5G51890, OST1, AT3G57010, MAG1, AT1G68500, AT5G62510, AT2G20460, AT2G29220, CHR1, AT1G12630, ckl10, IDL3, UBC33, PP2A-2, ABI5, AT4G04925, AT3G61540, AT3G28850, ML3,
AT5G55040, TEX1, AT5G17980, AT4G03376, AT3G16660, AT5G36293, CalS7, NHX1, ZF14, AT1G31485, AT3G13010, CCB1, CLE4, RLP54, AT3G48550, AT1G58643, AT1G22651, AT2G06912, AT1G03070, FRK1, AT1G75180, AT2G21080, AT5G25270, PARP2, AT2G04020,
AT2G31040, AT5G49760, AT3G10510, AT3G61670, RIC5, AT5G61710, AT1G53635, AT1G75530, AT3G11490, PDIL1-5, GASA4, AT5G28266, CRF1, AT3G01360, SLAH1, MIR390a, AT3G57360, AT2G28280, AT1G64910, AT2G23360, MAP65-7, BRI1, FLA5, AGL38, RS2Z32,
AT3G51940, AT5G57330, ATSBT5.2, AT5G35356, AT2G07620, AT3G31422, TRM24, OS9, UGP3, PLT1, HL, AT4G39420, AT5G11000, AT4G32290, iPGAM2, AT2G04790, UBP12, WRKY47, AT4G04230, AT2G11135, AT3G14820, AT5G41710, AT1G20410, AT2G13180, AT1G26200,
AT3G13140, AT2G26690, LOX3, AT5G28470, RLK1, AT5G44770, AT3G32043, ATCAD4, AT5G63710, AT2G34020, AT3G60290, CYP76G1, AT5G28927, AT3G20541, BZIP61, AT5G26010, AT1G74630, EBF1, SNRK2.10, AT3G13980, QSOX2, MIR166g, AT2G23370, SPIK, CSLC04,
TT7, AT4G25870, AtIPCS1, AT4G30770, MGE1, TBL11, SDP6, AT3G02430, AT3G09850, AT5G22200, AT5G51920, GTR2, ATM, SCE1, AT4G32640, AT2G43730, HMT-1, AT5G57040, AT5G33330, AT3G42260, KNAT2, JRG21, AT3G47120, AGT, AT3G19540,
AT1G40091, ARF6, AT1G66210, AT4G32790, AT1G32385, AT2G31580, UGT71C2, AT5G66960, AT3G58030, AT4G35220, AT3G53402, SVL3, NOF1, AT5G56850, AT1G57610, AT3G42645, WRKY54, RFI2, SP1L4, AT2G28050, AT5G59845, AT4G09090, AT5G13600, XXT3, AT1G69070,
CRC, AT4G22370, AT2G32750, AT4G09700, AT2G45315, AT2G37200, AT5G15300, LCR2, AT3G55646, MPK14, AT1G08230, AT4G14368, KCS6, AT5G54920, ARC5, AGP31, AT5G28821, AT3G58380, SPL12, AT4G16260, MBD9, AT2G38610, MGT9, COR413IM1, AT1G51810,
AT3G29040, AT1G05785, AT5G11420, AT4G28460, AT1G19020, NAT7, BAS, RPL18, RIF10, AT1G78890, TBL1, AT2G06902, ABCB6, WRKY57, AT3G14840, XYL4, RGTA1, AT1G78250, MES10, AT2G10802, AT4G00170, AT4G29450, AT5G45640, AAPT1, AT5G60710,
AT5G13485, AT2G21260, UGT76C2, SHN1, AT2G35310, AT2G19460, AT2G11170, COI1, AT5G12360, AT5G44578, AT1G11210, PAP5, AT3G25960, UNE7, AT5G54220, NAC025, CIP8, U49.1, AT1G58602, AT2G27340, AT1G28080, IQD13, HB26, TRM21, CFM2,
GolS4, AT2G07760, AT3G46280, CPK4, AT4G39925, AT3G12370, AT5G35526, AT3G47240, AT4G34320, ATS, AT5G35775, AT1G13370, AT3G63320, AT2G05950, AT5G46680, AT5G45480, AT1G79420, AT4G14622, AT1G66852, AT3G12900, SDH2-1, CYP79A2, MIRO3, AT5G40920, AT1G32740,
AT3G61980, MYB86, CYC1BAT, AT2G19920, AT4G32475, AT5G03435, AT1G42440, AT4G22440, AT1G23500, ACR5, AT1G43777, ATDUF1, AT5G65920, TLP9, MSP2, ACT3, AT5G01300, AT1G67430, AT3G06630, AT1G68260, AT5G58920, AT4G02405, AT5G01390, AT5G11140, AT1G10800,
AT5G17680, BSK1, AT3G22020, AT4G19740, AT3G10526, AT4G38120, AOC3, AT5G46140, AT4G01810, AT2G47320, AT5G14430, AT2G23860, AT4G37710, CLE8, AT5G65170, SNRK2.2, CAM9, MOL1, AT5G13500, AT3G11250, Prx37, PGM3, DTX35, CPK14, AT1G36320,
AT5G32002, AT5G66710, CYP96A4, SIM, AT5G34863, AT3G49460, AT1G31760, NAI2, AT5G33380, HRB1, GolS1, NAC099, SARA1A, EFE, TOC159, CSLA02, PAP28, AT3G61240, AT5G22791, AT3G30380, PLDALPHA1, AT5G28910, AT3G30714, CRF6, PAP1,
NFD6, CLE42, SPDS2, KCS18, AT1G66020, GA20OX3, AT2G45750, NRPE5, AT4G39195, AT3G42350, PPa1, AT1G70780, AT1G13470, AT1G72390, AT5G53050, AT3G05170, KEA3, AT5G60980, AT1G55090, NUB1, AT4G13620, AT5G66820, AT3G21710, AT5G23480, AT3G61010,
AT5G29613, AT3G13175, GolS2, AT4G17360, LSU1, AT1G06710, AT5G25615, AT5G50220, AT3G30751, AT5G18610, RAD51C, AT1G20170, NAC075, LBD1, AT5G42320, LGT9, EXT13, AT3G30715, DGS1, EML4, TCP-1, AT1G06550, GSL11, NIG1, ANAC026,
AT1G35300, CYP705A18, AT3G09990, AAE18, AT2G14793, AT5G28240, XYP2, AT3G49490, PIN1, AT2G35280, Fes1C, AT3G30834, AT5G37240, HSF4, AT5G14850, AT4G07770, PGL34, MUM2, PAP2, AT1G77640, AT2G37530, ABF2, AT4G10500, AT1G09812, PRA1.G2,
AT5G28160, AT3G57710, ELC, AT5G53045, DUF8, AT2G04034, AAT1, AT3G58640, AT5G41380, RALFL30, AT1G19490, DET2, AT4G12545, AT4G27880, SUC2, AT2G05970, ACA10, AT1G69760, AT4G30060, AT3G07273, AT5G02540, GRIK1, NAC027, AT5G29028, PAD4,
SMT2, AT3G06620, AT5G58510, AT1G71090, AT5G57570, AT1G72110, AT2G02370, AT3G01630, AT5G57060, AT3G44830, LPLAT1, AT5G18150, AT5G37340, AT1G16750, AT5G34832, AT2G34510, AT5G42670, PUP9, AT3G42140, XLG2, CHR23, AT1G77770, AT4G37180, ROPGAP3, AT2G22960,
SDG29, AT4G01290, LRL1, AT2G34460, CBL9, AT1G52710, AAK6, AT3G44150, GIP1, NHX8, AT2G38920, MYA1, CXE5, AT5G48220, AT1G28180, AT5G19290, AT3G05150, AT5G20000, AT3G44091, RGLG2, PUM14, AT1G17680, RIPK, AT5G51970, AGF2,
MIR405d, AT4G26880, AT1G64880, AT3G49950, SWEET11, PERK11, TIR1, DIM1B, AT3G26990, AT2G13590, AT3G04830, AT1G47880, HDA18, AT4G28430, AT3G19230, GAUT12, AT4G04760, AT3G10200, PIL5, AT3G15010, TBL2, AT1G50470, AT2G20562, KAPP, AT3G47890,
AT2G27060, AT5G41650, ATX2, SVL2, AT2G28200, AT2G35585, AT5G57210, TRM10, BGAL1, AT3G50200, AT5G50120, RIC10, AT1G78810, AT1G33770, BPM4, AT5G13070, AT1G07280, AT1G17910, AT1G50140, AT2G45810, HUB2, AT1G30890, AT1G74120, XK-1, DFL1,
AT3G62360, AT1G11940, TAT7, MRH1, AT2G04190, XTH24, ASP1, AT5G27690, AT3G06280, AT1G50830, MEE18, ICS2, AT4G06525, AT1G54550, AT2G32430, AT4G12930, AT3G14710, TAF4, AT1G42470, AT1G12320, AT4G22800, DIN11, REV3, AT3G56408, WAV2,
RGD3, AT2G16490, AT2G46100, AT5G07040, AT2G21380, HAT1, AT2G21190, PIN3, AT3G25600, AT5G28450, AT2G35900, AT5G14700, AT1G06700, AT2G34700, HB-2, AT3G43020, AT1G66930, AT1G36230, LAX1, AT1G60783, AT2G06130, AT5G18750, WRI4, AT4G30050, ARFA1B,
AT2G05803, AT3G60238, GGT1, scpl40, AT3G57460, AT5G60978, MIR156d, AT5G04310, CDG1, CRL1, CKX5, AT3G42570, AT4G31660, AT2G36500, AT3G63233, AT4G24350, GAUT1, FT, AT2G10260, AT4G11100, AT1G63740, AT3G33058, AT4G39700, AT4G07947, ENODL20,
AT2G21120, AT2G31985, HBP1, DAR6, RLP6, SGT, AT4G01170, PR5, AT4G09860, RAC10, chx28, AT2G41475, AT2G33640, SD1-29, AT1G54420, AT3G19200, AT2G37240, DMR6, AT4G04630, ESP, AT4G01530, PUB14, AT1G30820, AT3G44955, AT1G76610,
AT2G35612, AT4G32060, NF-YC8, AT4G31320, AT4G19720, LIP1, AT2G18162, AT5G16010, KNU, AT4G22990, CHAL, AT3G09550, AT1G55930, AT5G52150, bZIP19, AT3G10015, AT4G36560, AT3G49440, CNBT1, APRR8, VPS28-1, LCV1, AT3G19300, AT4G22770, AT5G25210,
RTFL21, LCR10, PTL, AT1G13230, SAD1, AT5G40040, AP2, SUS3, AT1G06690, TIFY7, AT5G43930, AT2G28060, SDH1-2, AT1G67800, AT4G07742, AT2G38260, AT3G42786, AT1G26520, AT4G30970, AT3G52470, AT4G39756, AT3G01160, AT5G62580, MIR169j, AT5G55855,
ATE1, AT3G32220, AT3G03610, MYA2, SLOMO, AT3G24390, AT3G02100, VFB2, LRE, GSTT1, MAPKKK7, AT5G15550, AT4G16444, UCP2, AT2G19980, AT1G56230, LSH1, AT5G59480, PHT1;2, AT2G08986, OFP10, AT5G33000, TRN1, AT4G13215, AT4G01700,
AT3G44117, AE7, PUB13, CHY1, 5PTASE13, KCR1, KEA6, ZFP8, GLR2.5, AT5G38270, CPSF30, MEE21, AT5G47310, LOH2, IMPA-4, AGL94, AT3G57800, GLR5, AT4G34280, CLT2, AT2G14290, AT1G70200, PIP1B, AT3G60580, AT4G33960,
AT4G30990, TPS8, PTB2, AT1G14560, RPL23AA, AT5G36226, AT5G57610, AT5G41900, AT5G14360, CPK23, AT1G05280, GT13, AT2G01029, SPPL2, 5PTASE11, AT5G49790, AT1G74458, AT3G01250, ML2, AT3G27450, AT5G28285, AT1G56400, AAP1, CNGC15, AT1G19170,
AT4G37950, IQD7, AT1G67270, AT3G25597, AT5G20225, AT1G68580, AT3G29785, BPA1, AT4G05018, XTH17, S6K2, AT3G10310, URE, AT4G33130, LAC16, ATMND1, RECA3, UNE6, AT5G05230, AT3G21690, scpl39, AT2G26050, AT1G61150, AT5G25920, CYP71,
GBF3, AT5G15050, AT2G31271, emb2742, Hsp89.1, AT5G01225, TBL16, FH3, AT4G30993, ASD2, UGE1, AT2G25520, SRF8, AT2G40530, CER10, AT5G57640, CYP71B7, AT2G43320, AT5G56040, NDL3, DEG4, DR4, GTL1, AT3G23770, IBR5,
AT1G51670, ATA1, AT3G33103, SPX1, AT2G13542, SHS1, AT5G62760, AT4G18425, AT1G22660, RR5, AT2G10300, PMZ, AT5G40340, AT1G15560, AT2G03350, AT5G62350, bHLH071, TINY2, AT3G15570, AT1G77400, AT1G67480, MEE27, AT3G26370, HAI2, AT2G05270,
AT5G25530, AT5G54045, CRK30, KEU, RUS6, AT1G01490, GSTT2, AT1G23340, PCL1, AT5G29210, AT5G26146, AT3G07030, cdc2cAt, AT5G50115, AT1G43660, PLPB, AT4G17000, AT1G13360, AT2G11240, AT5G01960, AT1G13380, AT4G04313, AT1G76230, AT1G48640, AT5G58160,
AT5G56690, DML2, AT1G10350, PHS2, AT1G22540, AT5G18490, CYP97B3, AT1G67148, GRF6, PFD5, AT4G25510, AT1G30700, MIR169n, HKT1, BETA-OHASE 2, AT5G47020, PEPC1, RAC2, AT1G36020, AT1G68440, AT3G12450, AT3G42178, bZIP5, MTK, AT1G54905,
FP3, NLP7, AT1G01660, IPP2, AT1G33120, AT1G17270, AT4G00870, AT5G57950, AT1G04090, GLR2.6, AT3G20300, AT1G31875, IAA7, AT4G04480, AT1G36640, AT5G18005, AT1G73390, AT5G46030, AT3G30219, HSL1, AT3G57340, TMAC2, AT5G02940, AT1G78095, AT1G61620,
AT1G01170, AT1G14580, AT5G27800, AT3G29772, CIL, AT4G08096, AT2G36770, AT1G62055, AT3G32917, GSL12, RHM1, AT2G42180, AT1G05950, AT3G46875, ISPF, AT4G25920, AT2G15830, PTR4, AT1G65000, AT5G25410, AT1G78550, PRXR1, AT3G29060, YUC10, KTF1,
PAPP2C, AT5G23930, AT2G32110, AT4G09170, G-TMT, EMB1290, AT1G56670, AT1G43835, AT2G12405, sks17, AT1G21470, CDS5, ACS5, DET1, MGP1, PPI1, TEL1, AT4G16530, AT5G04120, AUF2, AT5G56368, AT3G48420, AT4G07454, AT4G32480, LOX5,
AT1G15670, ETFQO, AT1G42960, AT1G47860, AT4G07330, AT3G33185, AT1G47480, AT3G28780, RSH4, AT3G44765, PIN5, AT5G26740, AT2G37130, PUP4, AT5G16360, AT4G14819, AT2G20110, AT3G24640, AT3G62650, AT3G43726, AT1G24792, AT3G58720, AT1G57790, AT3G21990, PEX13,
AT3G30737, AT2G42100, PRMT4A, AT5G65180, AT4G08820, AT4G23840, TOR, PHT1;1, AT1G11608, MPK20, AT1G33350, AT5G56920, AT2G16015, OTP81, AT2G28780, AT5G60170, AT3G21900, AT3G57880, AT1G55175, AT5G36930, AT1G72460, ERD5, AT3G17800, MIR865, PP2C52,
AT5G48440, SHOT1, AT4G27120, WOX2, AT1G18550, sks7, AT4G02800, AT3G03550, XDH2, AT2G39415, AOX1B, EML2, AT3G44160, MIR156a, AT2G46455, BCB, AT3G09035, NAC096, AT2G04200, AT5G65910, ASL1, AT2G27375, AT2G04305, AT1G19230, ABS2,
AT1G16520, PRE1, AT3G26511, AT2G26370, AT1G08592, AT4G21437, NRPA2, AT4G31210, TLP7, EXO70F1, AT1G54410, XIK, TOE3, GLR2.3, AT14A, AT3G13226, AT1G32970, AT3G24715, KCS20, ARCK1, AT1G33055, AT3G57440, VIM5, ETO1, OPT4,
SRS3, AT3G13898, SHP1, AT1G71865, AT5G53410, AT2G06410, PHO1, GH9B14, WRKY53, UGT73D1, AT2G01510, CSLD6, AT2G23149, AT1G48210, AT1G54950, MSL2, FAR5, EMB3006, AT1G09580, AT4G11375, AT1G73580, AT1G14810, RABA2b, AT4G14548, LTL1,
AT1G48220, AT3G62570, AT2G25800, AT1G51720, LPAT4, AT1G25420, AT1G50740, DSPTP1, NIP1;2, Phox3, AT1G22180, AT1G72500, GRXS13, AT5G44050, MNS1, AT5G61140, NAC2, AT2G05935, CDC20.2, 2A6, VCL1, HVA22A, AT4G20450, ATL2, AT1G56690,
AT5G60050, YUC5, AT3G24740, RPL9, AT3G12981, AT5G11130, AT1G06790, AT1G14590, AGL79, AT3G23633, NET4A, mMDH1, AT3G54880, AT1G31983, Rap2.6L, SDG21, AT2G16595, AT2G19360, AT2G05087, PUM11, AT5G28465, CYCP2;1, ENOC, AT1G16705, AT4G12617,
SADHU5-1, AT3G56600, AT2G17115, AAP7, MBD12, BAG3, HCF101, AT2G05340, AT3G25990, AT5G35753, AT2G17860, PSBY, AT1G38149, AT5G41310, AT2G06660, NEK4, RLP20, AT5G28823, AT3G10760, AGL57, AT2G41905, CYN, DOR, AT3G22968, E1 ALPHA,
AT4G01380, PYE, STY1, DPE2, AT2G36520, FAD5, AT1G33500, AT1G50870, PDR2, LON2, AT5G03900, AT3G53235, AT3G29643, AT5G16720, DAU1, RIP2, AT1G60630, AT5G18790, AT3G11870, AT4G20860, AT5G44565, AT2G28870, AT5G55150, GLIP2, SDG16,
AT2G15160, AT3G28170, RSL1, AT5G47435, AT4G14060, AT2G17530, AT1G43666, SCRL16, AT5G54820, AT3G46470, PLA-I{beta]2, AT1G55160, ARAC1, MHX, AT3G45810, AGO3, AT1G18950, AT1G02610, LBD35, ATM1, AT3G08810, AT5G52540, AT4G38950, AT3G16800, AT2G42940,
GPK1, AAO2, AT4G23030, NMT2, PGPS2, AT4G27740, AT1G06900, AT3G59610, RGL2, MYB3R-5, AT3G20620, ACR10, AT1G15160, AT2G33010, AT5G51250, AT1G69190, PIF3, AT2G07520, AT5G11410, AT1G80870, AT5G19900, CYSD1, AT2G06830, AT4G17915, MLO10,
ATI2, NRT1:2, AT1G11230, AT1G75370, AT1G63730, RLP26, AT-HSFB2B, AT5G05100, AT5G28916, STP1, AT4G21895, AT3G31365, NATA1, AT2G28085, AT3G26934, FMO1, ROH1, AT1G17230, AT2G07230, LHB1B2, AT3G45180, AT1G19810, AT4G17590, AT4G07780, AT1G48450,
AT5G02140, CSA1, ESM1, ATGSTF13, AT3G48195, AT1G56660, AT2G12440, AT5G20181, NP3, COBL6, AT1G09600, CLE12, CYP81K2, AT1G55760, AT5G28463, ERF15, AT1G67035, AAE7, AT1G62863, RTFL19, UBP18, NAC047, MIR319c, DJ1B, AT3G19895,
NAC073, AT1G75580, WRKY25, WRKY72, AT2G20080, AT4G31441, AT2G13490, AT1G28240, AT1G61670, AT5G50180, CHR24, PAB6, FRUCT5, GSTU6, AT1G69900, AT4G18530, AT2G33780, AT1G53610, VGT1, MYB78, MS1, ERF13, AT5G55896, AT4G00910, AT1G21560,
AT5G27490, YLS5, AT5G35540, MYB37, MEF3, AT1G66360, SIGF, AT4G20150, AT1G47970, AT1G29785, UK/UPRT1, SnRK1.3, CYP707A1, AT4G19190, AT3G50590, BOB1, AT2G41060, OFP16, MYB12, AT5G43105, CR88, RBCS1A, EPC1, AT2G25510, AT2G23067,
AT2G01240, AT2G11530, AT1G59710, AT3G01810, PS2, EML3, AT5G18920, AT3G24530, AT1G50130, AT2G23680, AT3G10970, CPUORF47, AT1G32670, AT2G14040, CIPK26, SPPL4, BBX21, AT4G26965, AT1G53163, AT5G25590, AT1G78930, AT4G24630, bZIP52, AT3G29190, AT3G49040,
F8H, AT1G68350, AT5G57130, AFH14, AT4G08580, PI, GSO1, AT3G55390, AT4G12840, AT2G41620, YAK1, AT2G01913, CDKE;1, AT2G35637, AT1G11070, TCX2, AT5G17930, RL1, AT4G21216, AT5G07430, AT3G48400, AT4G18282, AT1G71710, AT4G10650, EXPA16,
AT3G48275, SOT18, ABIL1, AT3G28370, AT1G38430, ACL5, AT3G27340, AT2G30600, SLO2, AGL19, AT1G55410, PDF2.5, RLK902, TCP16, AT3G13480, AT5G22700, AT5G07215, ATBCAT-5, AT1G13410, SVL4, AT5G32630, AT3G52410, SCRL18, AT1G35770, AT1G36763,
CYP71B21, AT3G03010, AT4G27890, AT4G01890, AT2G25910, AT1G65270, AT2G31850, AT3G22150, AT1G05920, AT5G35348, EIN2, AT3G32395, AT3G30460, IDD2, AT5G37442, AT2G39805, TMT1, AT4G02733, AT3G29830, TFIIB, SCI1, AT4G10360, AGL55, CYP71B26, URH2,
AT5G22930, PKP-BETA1, AT5G25955, TUB8, AT2G26490, AT1G67130, AT3G47330, AT1G09980, AT1G23990, AT2G05750, TLL1, HA3, AT4G13990, AT1G20360, AT3G50940, NAC004, AT4G13710, BASS2, ERF14, AT4G37850, AT2G05914, AT3G09830, AT4G08035, AT1G33900, PLE,
AT1G28250, AT1G04890, CRLK1, AT3G51265, CYP704A1, AT1G67910, AT3G08570, XBCP3, AT5G09210, GAUT11, AT2G25720, AT5G19170, AT5G45850, AT1G20770, ABCG33, AT3G42450, AT1G11470, AT5G14011, AT5G45190, AT5G40316, RTFL1, ARLA1C, RUS2, AT2G01130, WRKY28,
CRK34, AT3G25670, SUVR1, SOS2, EMB2768, AT2G28315, VCS, ABCG15, AT2G26210, AT4G25433, AT5G22170, AT2G07811, AT4G16830, GSTT3, AT2G36650, CAO, AT1G18130, CEF, AT1G53035, AT3G44800, AT3G44570, AT1G45120, GAD4, BSK3, AT2G20940,
MSRB6, AT5G51830, AT3G42860, AT2G47960, AT5G26700, AT3G48410, SAUR21, AT4G29360, AT4G14320, AT4G36530, MEE23, AT2G33350, FLA15, AT5G53930, MIR395e, AT1G27330, LSM3B, AT5G02700, AT3G29170, HWS, AT4G14620, ROP9, AT5G19870, AT3G59150, AT1G49590,
AT1G19390, AT5G16240, AT2G02960, SVP, RPS13A, AT5G23700, AT1G69825, AT2G37500, ZFN2, AT5G62730, LINC1, ACA4, SNOR77, AT2G32788, BXL3, AT2G13140, AT1G42580, AT5G24240, AT3G24460, ACC1, DRH1, RD26, AT2G02570, ALB3, NRPD2B,
AT4G03720, AT2G12470, AT2G28605, MIPS3, AT2G32310, AT1G44414, AT4G15620, AT5G23890, SEC22, AT1G10745, AT5G35608, AT3G27027, AT3G50780, P5CS1, AT3G30122, AT1G35735, CCD8, AT1G66480, EDA31, AT1G69485, AT3G45550, AT5G46910, AT5G28580, SWI2, AT3G58280,
AT2G05830, AT1G27385, CVP2, CPK17, AT1G36960, AT1G55915, AT5G15880, GEX2, AT5G24750, CCS52A2, AT2G28810, AT1G73860, AT1G12310, AT3G28855, AT4G20160, AT4G08115, PFS2, AT2G21000, AT5G16350, AT5G42350, PUM7, PLDALPHA3, IAA20, EXP3, THAS1,
AT2G12780, AT2G33510, AT2G16960, PRK1, AT5G28935, AT5G16210, AT5G40670, AT1G23710, IPT3, AT5G44418, AT2G21500, AT2G32580, CNGC11, AT4G27810, AIG2, AT3G08990, AT5G48460, FRB1, FRS2, AT3G17490, AT5G53610, ACT7, AT3G60965, AT1G21060, AT1G07170,
AT2G13160, AT4G23740, AT5G09820, MAML-4, AT3G30685, PUB12, AT5G39785, AT3G13062, CYP83A1, SNAP33, AT4G38070, AT5G44590, AT5G38393, AT1G29310, SUC7, RKF1, VPS9B, AT5G65207, QQS, AT3G10080, AtRZ-1b, ATSRL1, AT5G32605, AT5G62150, IGMT5,
AT2G32870, AT3G08670, AT3G50280, SCRL7, AT1G40099, AT1G32600, AT1G21920, AGL17, ABCA5, EMB1895, AT3G51090, AT3G30843, AT5G05400, MYB32, AT4G31960, AT5G35076, AT5G35930, AT1G62250, AT1G18660, AT5G29070, ML5, AGL14, AT1G65541, AT4G08800, GLR2.9,
AT5G05910, AT3G47590, CXE12, AT1G77600, AT1G70080, RS40, AT2G30060, AT4G23930, AGL103, AT3G58860, AT4G15010, tny, AT2G47010, AT3G04970, SWEET8, AT4G12520, AT3G14670, AT5G17010, MS3, AT5G35113, AT3G53590, AT1G75620, AT2G31425, CAT1, GSTL2,
TLP18.3, AT1G55660, SUFE2, AT4G26650, AT3G58200, AK-LYS1, MYC4, AT3G47830, AT1G47565, AT4G02580, AT4G07747, AT1G10660, AT1G16600, AT2G28053, PGL1, AT5G07675, AT1G48490, CIPK17, AT3G46680, LGO, AT1G63230, AT3G43291, STV1, AT1G12790, AT4G34220,
QS, CF9, AT2G11140, ZF2, 3xHMG-box1, AT4G11160, IAR1, AT3G32360, EPF2, AT1G02650, AT5G08505, AT5G08220, AT4G12810, IGMT2, ANTR2, AT3G48760, AT5G57790, AT4G03566, AT4G14050, AT3G59300, CPK15, CYP721A1, AT5G49170, AT1G69840, AT5G56865,
RPL3P, AT5G17140, AT3G48185, SWEET6, VLN4, AT4G04408, AT5G17000, AT3G13950, LAC7, AT1G67720, AT1G26620, AT2G18465, PSI-P, AT2G42980, FH6, AT5G35118, ABCG26, AT5G40020, APT4, AT5G24370, cycp3;1, AT4G09660, AT1G04830, AT3G28550, AT1G70100,
OPT3, AT1G41850, AHP1, AT2G03932, AT3G14600, AT3G17998, AT1G26180, AT5G01230, REM22, AT3G45245, AT2G34060, AT1G30600, AT2G26135, SLP3, AT2G43690, AT3G42090, RABA1d, AT1G66790, AT1G67300, AT3G22210, MIR418, AT1G48090, AT1G69400, AT5G21080, TIM17-3,
AT3G13880, AT2G28790, AT1G21300, AT3G56930, AT5G35690, AT3G47675, AT5G24970, SQP2, AT1G05340, AT1G05540, CYCD3;2, AT1G09730, AT3G49880, AT4G00780, AT5G48730, IQD28, AT3G05727, AT5G56370, AT1G78620, ACO2, AT1G32650, RABA2D, MGT1, YY1, SK20,
MRE11, AT5G66580, BGLU28, TOP3A, EXPA23, AT3G26539, EXO70C1, FKF1, AT2G26090, CLE19, AT3G42622, HISN6B, NAC088, PFA-DSP3, BGLU44, AT4G26180, AT5G61120, MET18, ATCES1, ADR1, AT5G35090, VEL1, MYB14, AT5G23380, AT3G22142,
AT5G44010, ATK3, AT5G56070, AT2G35820, AT2G22930, AT1G11770, AT5G48470, AT5G62130, AT5G58900, LSH2, AT4G30820, AT3G53680, AT4G08050, AT5G57655, AT1G03440, CIP1, AT5G43460, ALA2, AT2G29370, AT1G15590, NTT1, AT2G36680, AT4G00390, AT4G27340, AT2G21130,
AT1G69110, EXT3, AT5G22080, FRS9, NDB3, MIR393b, AT5G66440, AT5G42930, ZIP7, LACS7, AT1G07210, AT3G20170, AT5G55350, AT1G64600, SUT4, AT5G08250, AL1, LYM3, AT2G41670, AT2G46494, ATX1, ASHH4, HAT3, RUS4, SPL5,
AGL91, AT3G06170, AT5G02760, UKL3, CML23, AT5G59055, AT5G45570, AT2G03950, AT3G56250, AT2G02490, AT1G22060, AT4G19800, OPT2, mtLPD1, AT1G31710, COPT6, AT5G06260, AT5G60760, AT4G00290, AT5G51190, AT2G32295, AT2G33520, AT5G09460, AT1G59675, SHN2,
AT3G60170, GSTF4, AT2G17580, BAM5, AT5G65015, AT1G76780, PRA1.C, AT5G57567, GA2OX4, ORS1, AT2G43140, TPS9, CRK23, DEG13, ASPGA1, AT1G62095, CID11, AT2G25380, AT3G28153, AT2G16220, KELP, CARB, PHYB, AT1G01115, AT3G43524,
AT2G11020, TIR, AT4G16550, AT1G54220, AT4G06526, LACS2, AT3G14060, AK-HSDH II, AT1G67880, AT5G35555, UGT80B1, AT1G80690, CYP72A9, COAD, ATBETAFRUCT4, AT2G32520, NAR1, AT2G16668, AT1G27890, ARGAH1, AT3G28960, AT1G05960, AT1G70270, AT2G25185, CHR38,
POR C, HEXO3, FZL, AT1G66870, AT5G36935, AT3G44261, PEPR1, AT5G22210, AT2G12600, AT2G23450, AT2G47120, AO4, BAG1, AT1G73610, LIL3:1, MYB79, AT5G15740, AT5G58120, SWEET2, AT1G23560, AT1G35614, MGDC, ADK1, PUX4, ATPMEPCRC
